THAP2 (THAP domain containing 2)
Homo sapiens, ChEA3 tissue library, heart

Content: genes co-expressed with the factor in samples of this tissue

Co-expressed genes (300):
TRIM23, LYSMD3, ZBED8L, PNPLA8, ARL14EP, RLIG1, NADK2, MYNN, MOB1B, YOD1, ZNF542P, RAB33B, ZNF12, PRMT9, ITCH, TTC32, TTC33, IPMK, TBC1D23, WDSUB1, TIGD7, PIGA, MRPL50, PIBF1, AP1AR,
ZNF770, NMD3, TGDS, NAA30, ZFAND1, GPBP1, FBXO33, LZIC, IMMP1L, ZNF230, MORC3, WASL, CFAP418, FAM76B, ATG4C, PRELID3B, EIF1AX, CGGBP1, IKZF5, MFSD8, ZNF684, LRRC40, RBPJ, MANEA, YIPF6,
PHOSPHO2, ZNF610, HSDL1, PDIK1L, MLF1, PLAG1, SFR1, SIKE1, TRAPPC6B, SMAD5, UFL1, ABHD3, ARHGEF33, ZDHHC17, TRMT10A, PRMT3, ZC2HC1A, TMEM106B, BBS10, SNRNP48, EFCAB7, SAMTOR, PEX2, SHLD3, GORAB,
C5orf15, FPGT, MAPK8, HSF2, HSPA13, ABHD13, APPBP2, ZMYM5, ARL13B, TRMT13, ZNF709, OTUD4, MATCAP2, FBXL3, C11orf58, TUBE1, JMY, TRPC1, CDADC1, UBL3, KBTBD3, ING3, TEFM, PPP4R3A, SEPSECS,
TENT5A, ZNF599, THAP1, ARL6, DNAI7, ELMOD2, PIK3CA, ZNF181, LNPK, IBTK, PLEKHF2, LANCL1, SLC25A40, MAP3K7, NECAP1, DYNLT2, C9orf72, RBAK, ATG5, OXR1, CCDC126, CPNE3, HYLS1, TMEM126B, ZNF284,
TENT4B, ZNF14, RAB2B, BET1, ZNF615, NAPEPLD, FCHO2, ZNF572, FASTKD3, ANKRA2, ZNF184, ZNF248, RSBN1, AGL, MBLAC2, MED31, ESRRG, PEX13, PPP2R3C, ZBTB6, SMIM13, VCPKMT, TMEM170B, PURB, NT5C3A,
LAMTOR3, PDSS2, CYP39A1, POLR2M, FEM1B, ZBTB10, TM2D1, CMTR2, ZBTB44, ZBED8, SPRTN, TIPARP, IFIT5, SUZ12, KIAA1143, PEX12, PJA2, ZNF565, ZNF449, IFT57, FMR1, SLC16A14, CARNMT1, GTF2B, ZBTB21,
AP5M1, SPATA7, CEP44, KITLG, CRNKL1, CEP85L, ARB2A, ZNF781, BKGD, ATL2, MTERF2, OSBPL8, RBM7, PTAR1, LIN9, DNAJB9, ZNF487, PRPF39, FAM199X, NR1D2, RBM18, LYRM1, NUP35, KLHL15, EXOC5,
ADK, C10orf88, ANKMY2, PPM1D, RNFT1, MED21, NEK1, MARCHF6, COPS2, CAPN7, ELF2, KLHDC10, MAP4K3, PIH1D2, MED7, DCK, ZBTB41, SWT1, DUS4L, UBE2D3, WDR5B, USP38, XIAP, ATAD1, RNF139,
MSANTD4, MICU3, RNF19A, ATF2, VPS54, SYDE2, GNPDA2, KBTBD2, NDFIP2, MZT1, MINDY3, C1orf74, ACTR6, ANKRD46, PRDX3, CSRNP3, CEP20, KATNA1, RCHY1, DCAF17, ARL5B, POLR1F, ZNF654, CNEP1R1, HOMER1,
ZNF420, FAM135A, TMEM267, CCDC121, GPATCH2, TRAF6, LTN1, ARMC1, DESI2, ERGIC2, SP4, PPID, PIERCE2, DENND1B, PALS1, NAPB, DCLRE1A, FAM76A, CASD1, AEBP2, FAABTP, PPP2R5C, ATP11B, FBXL17, BTBD8,
CCNT2, C2orf76, SUB1, PPP1CB, CRIPT, ANKRD49, HELQ, TMED5, EFCAB13, SOCS4, ARHGAP12, FBXO34, ERI2, STYX, FANCL, AGBL3, MALT1, DCPH1, MRPS14, MTRF1, HDIP1, ZCCHC10, KLHDC2, DPH6, FAM8A1
